antigen binding
Macaca mulatta, Gene Ontology annotations

Binding to an antigen, any substance which is capable of inducing a specific immune response and of reacting with the products of that response, the specific antibody or specifically sensitized T-lymphocytes, or both. Binding may counteract the biological activity of the antigen. Antigen binding by an MHC protein complex allows the antigen to be displayed to a T cell or NK cell.

Identifier: GO:0003823
Parent terms: is a binding
Child terms with annotated genes: lipid antigen binding (6); peptide antigen binding (40); protein antigen binding (3)
Aspect: molecular function
Evidence codes: IBA biological aspect of ancestor; IEA electronic annotation

Genes annotated directly (4):
- GP2 (glycoprotein 2): enables, IEA
- FCN3 (ficolin 3): enables, IBA; IEA
- TOPORS (TOP1 binding arginine/serine rich protein, E3 ubiquitin ligase): enables, IEA
- H9H2V9: enables, IBA; IEA

Genes annotated directly: enables, IBA (55):
A0A0B4J1D2, A0A1D5Q4P2, A0A1D5Q4U0, A0A1D5Q6P8, A0A1D5QG59, A0A1D5QWN5, A0A5F7Z831, A0A5F7ZBK1, A0A5F7ZCW9, A0A5F7ZFP0, A0A5F7ZGG3, A0A5F7ZIK9, A0A5F7ZK07, A0A5F7ZKJ6, A0A5F7ZLX2, A0A5F7ZNN1, A0A5F7ZPD6, A0A5F7ZPE0, A0A5F7ZSD1, A0A5F7ZT89, A0A5F7ZUR1, A0A5F7ZVF3, A0A5F7ZWI2, A0A5F7ZX70, A0A5F7ZYH7,
A0A5F8A442, A0A5F8A587, A0A5F8A5J1, A0A5F8A5V0, A0A5F8A8G1, A0A5F8AB97, A0A5F8ABZ4, A0A5F8AD47, A0A5F8AD54, A0A5F8ADS5, A0A5F8AF16, A0A5F8AGS5, A0A5F8AH97, A0A5F8AHQ4, A0A5F8AK35, A0A5F8AKA0, A0A5F8AL51, A0A5F8APD5, A0A5F8ATP7, F6QQP0, F7GMK4, F7HL06, FCN2, H9H2S9, H9H4Y2,
H9H523, H9H5G1, IGLL1, LOC106999628, LOC712405

Further genes annotated to more specific terms (49):
PSMB8, DHCR24, LOC100426197, H9H2Y6, MAMU-DOB, Mamu-DPA1, KLRD1, LCK, A0A5F8AGU7, MAMU-F, A0A5F8AMA2, A0A5F8AH81, CD1E, A0A5F7ZEY2, A0A1D5QF15, CD1D, MAMU-E, drb1, B2M, A0A5F8AMV5, MAML1, LOC106995452, MAMU-DOA, LOC114670534, PPP2R1A,
F7DKI0, MAMU-DPA, A0A5F7ZZF4, A0A1D5QB54, A0A5F8A6E2, A0A1D5R693, F7GW77, LOC719702, A0A5F7ZF89, MAMU-DMA, LOC694372, A0A5F8AQA0, LOC720132, MAMU-DRB1, CD1B, MAMU-DRA, PSAP, TAPBP, TRAV12-2, CD1A, CD1C, A0A5F8ASX1, MAMU-A3, A0A5F7Z9P5
